# PC3 PROSTATE TenPx09

Organism: Homo sapiens
Source: Enrichr library CCLE Proteomics 2020
Set type: proteins with high abundance in a cell line or tissue by mass spectrometry
Resource: https://portals.broadinstitute.org/ccle

Genes (257):
FLNC, JMJD1C, GUK1, VHL, BAD, ZFYVE1, ZFHX4, CDK11B, MUC5B, ZYX, ATAD3B, NEDD1, FZD8, TUBB4A, ALG14, RBM25, ZBTB45, DOCK4, RNF150, EPHA8, BLTP1, SLC2A4RG, RASSF8, KAT2B, STK35,
MTARC1, ERGIC3, KPNA6, TBCCD1, NEFM, EXD2, NEK4, MKRN2, SLC4A11, GRPEL2, DPF3, ACTN2, CNEP1R1, ADK, SETBP1, AMPD1, C6orf141, ZNF669, LTBP1, DPYSL4, KCNV2, PYURF, ADPRH, HK1, NEXN,
TBXAS1, MAGED1, DCAF5, THAP11, MUCL3, SHC3, CFL2, SNX21, INHBA, NGEF, DEAF1, LYSMD3, DCHS1, ST3GAL1, PFKFB4, KTN1, TLR9, VSIG2, BTBD10, EML6, ETS2, SUCO, GAGE7, ANTXR2, MCOLN1,
FRMD3, P4HA1, COL6A1, E2F8, OTULINL, OBSCN, PPP2R5B, CACNA2D2, SLC35E2B, PAX7, SGO2, C2CD2, SEMA5B, MLIP, ARX, MAP4, EIF2D, PUSL1, PRKACA, PGK2, NHERF2, SYN1, MB21D2, TRIQK, APBA3,
ICMT, KCNB1, SMOC2, PGM5, ADO, PLCXD3, SMYD1, EDAR, TRIB3, FAM20C, ACP6, UBE2J2, APBA2, SLC9A7, ATG14, KRI1, CDHR5, PLPP3, ERRFI1, COL13A1, CAMK2G, SNAI2, SLC35F2, CUL2, SLC25A16,
SLC25A32, ETNK1, PRDX6, PANK4, MAX, NAT9, KLHL20, PPARG, NRP1, SAC3D1, RDH14, CABLES2, KLHL5, LPAR1, PODXL, CPEB4, ASB9, NRBF2, CHURC1-FNTB, PHETA1, KLHL42, FBN1, SAMD4A, ACOT1, KIF27,
ZNF749, TMX1, VDAC2, TMEM41B, SIPA1L1, VCL, AKAP12, ATMIN, LRRC8E, SLC25A44, STARD3, POFUT4, EMC9, CCNY, SP8, SHANK3, SWI5, ADM, NPHP4, PARG, GLTPD2, STX10, DEGS1, ZNF689, ARLN,
GLI1, CDH11, DYNC1I2, AZI2, FOLH1, TRPC4AP, CCDC92, CLCA4, LONP1, SLCO4A1, SH3BP5L, NOX5, FBXO42, LOXL4, NACC1, NEFL, PNPLA6, ACTN3, STK31, COX16, GOLGA3, SHROOM4, FBXO21, PGBD3, LRRC20,
NDST2, FHL1, LMO7, ECI2, PXDN, MUC2, TMEM184A, FOXA2, HDGFL2, FH, TUSC2, PMP2, ANXA7, ENC1, SNAPC5, APOBEC3C, IL33, ADAM8, PPP1R26, ZFTRAF1, PXN, SAMTOR, SEC24C, MIB2, TMEM230,
ZCCHC24, MNT, CLGN, SLC35A5, NLGN4X, ARHGAP29, PRAME, ANO8, VTI1B, TIMM44, EPHB6, MAP4K4, SPTB, COL6A2, HOXA13, DKK1, LIN28A, CDK11A, GBA2, GPATCH8, CTHRC1, DCAF6, IFT46, KIF7, TIMM9,
JUN, ZNF185, SLC35B4, DEPDC7, RANBP3, GPAM, ZC3H12C
